Organism: Homo sapiens
Source: Enrichr library Azimuth 2023
Set type: marker genes of a cell type
Resource: https://azimuth.hubmapconsortium.org/

Genes (9):
- ANKRD34B (ankyrin repeat domain 34B)
- CHODL (chondrolectin)
- CRHBP (corticotropin releasing hormone binding protein)
- NOS1 (nitric oxide synthase 1)
- NPY2R (neuropeptide Y receptor Y2)
- OTOF (otoferlin)
- SST (somatostatin)
- STAC (SH3 and cysteine rich domain)
- TENT5A (terminal nucleotidyltransferase 5A)

Gene list: Motor Cortex-subclass-Sst+ Chodl+ GABAergic Neuron
